Relations of Homo sapiens GEMIN7 in curated interaction databases, through Pathway Commons

GEMIN7 interacts with AAK1 (IntAct/BioGRID) [PMID 32707033]; ACTR1B (BioGRID) [PMID 23221635]; ADD1 (IntAct/BioGRID) [PMID 21900206]; AKAP9 (BioGRID) [PMID 23221635]; ATR (BioGRID) [PMID 36736316]; AURKAIP1 (IntAct/BioGRID) [PMID 26496610]; CEP126 (IntAct/BioGRID) [PMID 21900206]; CSNK1D (IntAct/BioGRID) [PMID 26496610]; CTBP1 (IntAct) [PMID 31041561]; CUL3 (BioGRID) [PMID 35563538]; DDRGK1 (BioGRID) [PMID 32807901]; DDX20 (IntAct/BioGRID) [PMID 24981860, 26496610, 28514442, 29395067, 33961781]; DSG4 (BioGRID) [PMID 33961781]; DUSP14 (BioGRID) [PMID 33961781]; EDRF1 (IntAct/BioGRID) [PMID 21900206]; ESR2 (BioGRID) [PMID 29509190]; EZH2 (IntAct/BioGRID) [PMID 26496610]; FARP1 (IntAct/BioGRID) [PMID 26496610]; FEZ1 (IntAct/BioGRID) [PMID 21900206]; FICD (BIND) [PMID 12065586]; GEMIN2 (IntAct/BioGRID) [PMID 23221635, 24981860, 26496610, 28514442, 33961781]; GEMIN4 (IntAct/BioGRID) [PMID 24981860, 26496610, 33961781]; GEMIN5 (IntAct/BioGRID) [PMID 26496610, 33961781]; GEMIN6 (IntAct/DIP/BioGRID) [PMID 12065586, 15939020, 16189514, 21516116, 24981860, 25416956 and 4 more]; GEMIN8 (IntAct/BioGRID) [PMID 24981860, 26496610, 28514442, 33961781].
GEMIN7 interacts with GOLM1 (IntAct/BioGRID/HPRD) [PMID 16169070]; HAX1 (BioGRID) [PMID 32877691]; HTT (IntAct/BioGRID) [PMID 25959826]; IMMP1L (IntAct/BioGRID) [PMID 31617661]; IMMP2L (IntAct/BioGRID) [PMID 31617661]; ITGB4 (IntAct/BioGRID) [PMID 26496610]; JAK3 (IntAct/BioGRID) [PMID 32707033]; KAT5 (IntAct/BioGRID/HPRD) [PMID 16169070]; KLC2 (IntAct/BioGRID) [PMID 26496610]; LRRC15 (BioGRID) [PMID 33961781]; LSM11 (IntAct/BioGRID) [PMID 26496610, 33961781]; MAST1 (IntAct/BioGRID) [PMID 32707033]; MTPAP (BioGRID) [PMID 33961781]; NCKIPSD (IntAct) [PMID 35016035]; PAK4 (IntAct) [PMID 29100370]; PARP2 (BioGRID) [PMID 23221635]; PFN2 (BioGRID) [PMID 24981860]; PHAX (BioGRID) [PMID 33961781]; RCL1 (IntAct/BioGRID) [PMID 26496610]; RN7SL1 (BioGRID) [PMID 23221635]; RNU1-1 (BioGRID) [PMID 23221635]; RNU2-1 (BioGRID) [PMID 23221635]; RPLP1 (IntAct/BioGRID) [PMID 21900206]; SHC1 (IntAct/BioGRID) [PMID 21900206]; SLC25A19 (IntAct/BioGRID) [PMID 26496610].
GEMIN7 interacts with SMN1 (IntAct/BioGRID/HPRD) [PMID 11748230, 12065586, 19928837, 24981860, 26496610, 33961781]; SMN2 (IntAct/BioGRID/HPRD) [PMID 11748230, 12065586, 19928837, 24981860, 26496610, 33961781]; SNRNP70 (IntAct/BioGRID) [PMID 24981860, 26496610, 28514442, 29802200, 33961781]; SNRPB (BIND) [PMID 12065586]; SNRPD1 (IntAct/BioGRID) [PMID 26496610]; SNRPD2 (BIND/BioGRID) [PMID 12065586, 24981860]; SNRPD3 (BIND) [PMID 12065586]; SNRPE (BIND/BioGRID) [PMID 12065586, 24981860, 33961781]; SNRPF (BioGRID) [PMID 24981860]; SNRPG (BioGRID) [PMID 33961781]; STK24 (IntAct/BioGRID) [PMID 32707033]; STRAP (IntAct/BioGRID/HPRD) [PMID 15848170, 24981860, 26496610, 28514442, 29395067, 33961781]; TAOK1 (IntAct/BioGRID) [PMID 21900206]; TRIM25 (BioGRID) [PMID 29117863]; TRIM28 (BioGRID) [PMID 29955894]; TUBA1A (IntAct/BioGRID) [PMID 21900206]; TUSC1 (BioGRID) [PMID 24981860]; XRCC3 (IntAct/BioGRID) [PMID 26496610]; YME1L1 (IntAct/BioGRID) [PMID 26496610]; ZC3H18 (BioGRID) [PMID 29298432].
GEMIN7 is in a complex with DDX20 (IntAct/CORUM) [PMID 11748230, 12065586, 12067652, 14681455, 15120993, 15494309 and 2 more]; GEMIN2 (IntAct/CORUM) [PMID 11748230, 12065586, 12067652, 14681455, 15120993, 15494309 and 2 more]; GEMIN4 (IntAct/CORUM) [PMID 11748230, 12065586, 12067652, 14681455, 15120993, 15494309 and 2 more]; GEMIN5 (IntAct/CORUM) [PMID 11748230, 12065586, 12067652, 14681455, 15120993, 15494309 and 2 more]; GEMIN6 (IntAct/CORUM) [PMID 11748230, 12065586, 12067652, 14681455, 15120993, 15494309 and 3 more]; GEMIN8 (IntAct/CORUM) [PMID 12067652, 14681455, 15120993, 17178713, 32485878]; SMN1 (IntAct/CORUM) [PMID 12065586, 12067652, 14681455, 15120993, 15494309, 17178713 and 1 more]; SMN2 (IntAct/CORUM) [PMID 12065586, 12067652, 14681455, 15120993, 15494309, 17178713 and 1 more]; SNRPA (CORUM) [PMID 11748230, 15494309]; SNRPB (CORUM) [PMID 11748230, 15494309, 17178713]; SNRPD1 (CORUM) [PMID 11748230, 17178713]; SNRPD2 (CORUM) [PMID 11748230, 17178713]; SNRPD3 (CORUM) [PMID 11748230, 17178713]; SNRPE (CORUM) [PMID 11748230, 17178713]; SNRPF (CORUM) [PMID 11748230, 17178713]; SNRPG (CORUM) [PMID 11748230, 17178713]; SNRPN (CORUM) [PMID 11748230]; STRAP (IntAct/CORUM) [PMID 12067652, 14681455, 15120993, 15494309, 17178713, 17640873 and 1 more].